Organism: Danio rerio
Source: FishEnrichr library GO Biological Process 2018
Set type: genes annotated to a Gene Ontology biological process

Genes (11):
csf1ra, cxcr3, cyba, duox, il1b, mmp13a.1, p2rx7, rac2, trim33, wasb, yrk

Set: macrophage chemotaxis (GO:0048246)
